# ABalaappaa

Organism: Caenorhabditis elegans
Source: WormBase anatomy annotations

embryonic cell

Genes expressed here (6):
- ceh-28 (Homeobox protein ceh-28): WBPaper00031358
- egl-18 (Putative transcription factor egl-18): WBPaper00004833
- elt-6 (Transcription factor elt-6): WBPaper00004833
- hcp-3 (Histone H3-like centromeric protein hcp-3): uncertain, WBPaper00005281
- lin-26 (Transcription factor lin-26): WBPaper00040986
- zip-8 (bZIP transcription factor 8): WBPaper00040986

Identifier: WBbt:0006065
Parent terms: is a apoptotic cell; is a embryonic cell
